Rotary Nystagmus
Homo sapiens, Harmonizome dataset DisGeNET Gene-Disease Associations

A form of nystagmus in which the eyeball makes rotary motions around the axis. (Human Phenotype Ontology, HP_0001583)

Link: https://www.disgenet.org/browser/0/1/0/C0240595
Set type: disease
Association: gene-disease associations curated from genetic association studies
Measurement: genetic association by data aggregation from genome-wide association and other genetic association studies

Genes (9):
PNPO, RPGRIP1, GJC2, NPHP4, GFER, PLP1, DGUOK, NTRK2, MKS1
